GO term: Golgi membrane
Species: Arabidopsis thaliana
Database: Gene Ontology annotations
Description: The lipid bilayer surrounding any of the compartments of the Golgi apparatus.
Identifier: GO:0000139
Synonyms: Golgi apparatus membrane
Parent terms: is a bounding membrane of organelle; part of Golgi apparatus
Aspect: cellular component
Evidence codes: EXP inferred from experiment; IBA biological aspect of ancestor; IDA direct assay; IEA electronic annotation; ISS sequence or structural similarity

Genes annotated directly (130):
- ALA3 (aminophospholipid ATPase 3): located in, EXP PMID:18344284; EXP PMID:20053675; IEA
- ARA4 (P-loop containing nucleoside triphosphate hydrolases superfamily protein): located in, EXP PMID:11532937; EXP PMID:8676856; IEA
- AT1G06890 (nodulin MtN21 /EamA-like transporter family protein): is active in, IBA | located in, EXP PMID:25804536; IEA
- AT1G08280 (Glycosyltransferase family 29 (sialyltransferase) family protein): is active in, IBA | located in, IDA PMID:24693939; IEA
- AT1G21070 (Nucleotide-sugar transporter family protein): is active in, IBA | located in, EXP PMID:25053812; IEA
- AT1G22870 (kinase family with ARM repeat domain-containing protein): located in, IDA PMID:28751315; IEA
- AT1G27120 (Galactosyltransferase family protein): is active in, IBA | located in, EXP PMID:26690932; IEA
- AT1G27930 (glucuronoxylan 4-O-methyltransferase-like protein (DUF579)): located in, EXP PMID:31245760; IEA
- AT1G28240 (strawberry notch protein (DUF616)): located in, EXP PMID:30228108; IEA
- AT1G32930 (Galactosyltransferase family protein): is active in, IBA | located in, IDA PMID:23837821; EXP PMID:24693939; IEA
- AT1G34020 (Nucleotide-sugar transporter family protein): is active in, IBA | located in, EXP PMID:25053812; IEA
- AT1G51570 (Calcium-dependent lipid-binding (CaLB domain) plant phosphoribosyltransferase family protein): located in, EXP PMID:29742441; IEA
- AT1G71410 (ARM repeat superfamily protein): located in, IDA PMID:28751315; IEA
- AT1G71980 (Protease-associated (PA) RING/U-box zinc finger family protein): located in, IDA PMID:10953001; IEA
- AT1G73430 (sec34-like family protein): located in, EXP PMID:27448097; IEA
- AT1G74800 (Galactosyltransferase family protein): is active in, IBA | located in, EXP PMID:25974423; IEA
- AT1G76670 (Nucleotide-sugar transporter family protein): is active in, IBA | located in, IDA PMID:16831428; EXP PMID:25053812; IEA
- AT2G01480 (O-fucosyltransferase family protein): located in, EXP PMID:27317803; IEA
- AT2G24140 (myosin-J heavy chain-like protein (Protein of unknown function, DUF593)): located in, IDA PMID:34645991
- AT2G25300 (Galactosyltransferase family protein): is active in, IBA | located in, ISS; IEA
- AT2G28315 (Nucleotide/sugar transporter family protein): is active in, IBA | located in, EXP PMID:25804536; IEA
- AT2G30460 (Nucleotide/sugar transporter family protein): is active in, IBA | located in, EXP PMID:25804536; IEA
- AT2G41770 (transmembrane protein, putative (DUF288)): located in, EXP PMID:27277162; IEA
- AT2G45670 (calcineurin B subunit-like protein): located in, EXP PMID:33809440; IEA
- AT3G03180 (Got1/Sft2-like vescicle transport protein family): located in, EXP PMID:25900983; IEA
- AT3G03210 (Pmr5/Cas1p GDSL/SGNH-like acyl-esterase family protein): located in, EXP PMID:25681330; IEA
- AT3G03680 (C2 calcium/lipid-binding plant phosphoribosyltransferase family protein): located in, EXP PMID:29259105; IEA
- AT3G05320 (O-fucosyltransferase family protein): located in, EXP PMID:29467178; IEA
- AT3G06440 (Galactosyltransferase family protein): is active in, IBA | located in, EXP PMID:26690932; IEA
- AT3G10320 (Glycosyltransferase family 61 protein): located in, EXP PMID:26482889; IEA
- AT3G26370 (O-fucosyltransferase family protein): located in, EXP PMID:27091363; IEA
- AT3G28430 (CLEC16A-like protein): located in, EXP PMID:25116949; IEA
- AT3G48820 (Glycosyltransferase family 29 (sialyltransferase) family protein): located in, EXP PMID:19470101; IEA
- AT3G49210 (O-acyltransferase (WSD1-like) family protein): located in, EXP PMID:30729606; IEA
- AT3G49720 (uncharacterized protein): located in, EXP PMID:25704846; IEA
- AT3G57420 (transmembrane protein, putative (DUF288)): located in, EXP PMID:27277162; IEA
- AT4G09810 (Nucleotide-sugar transporter family protein): is active in, IBA | located in, EXP PMID:25053812; IEA
- AT4G20310 (Peptidase M50 family protein): located in, IDA PMID:20876872; IEA
- AT4G21060 (Galactosyltransferase family protein): is active in, IBA | located in, EXP PMID:23430255; IEA
- AT4G32120 (Galactosyltransferase family protein): is active in, IBA | located in, ISS; IEA
- AT4G32272 (Nucleotide/sugar transporter family protein): is active in, IBA | located in, IDA PMID:30224661; IEA
- AT5G04160 (Nucleotide-sugar transporter family protein): is active in, IBA | located in, EXP PMID:28062750; IEA
- AT5G11980 (conserved oligomeric Golgi complex component-related / COG complex component-like protein): located in, EXP PMID:27448097; IEA
- AT5G12420 (O-acyltransferase (WSD1-like) family protein): located in, EXP PMID:30729606; IEA
- AT5G15740 (O-fucosyltransferase family protein): located in, EXP PMID:30082766; IEA
- AT5G39990 (Core-2/I-branching beta-1,6-N-acetylglucosaminyltransferase family protein): located in, EXP PMID:24128328; IEA
- AT5G42420 (Nucleotide-sugar transporter family protein): is active in, IBA | located in, EXP PMID:25053812; IEA
- AT5G46220 (transmembrane protein (DUF616)): located in, EXP PMID:25591940; IEA
- AT5G53340 (Galactosyltransferase family protein): is active in, IBA | located in, EXP PMID:25600942; IEA
- AT5G62620 (Galactosyltransferase family protein): is active in, IBA | located in, EXP PMID:26690932; IEA
- ATBETAFRUCT4 (Glycosyl hydrolases family 32 protein): located in, EXP PMID:21899678; EXP PMID:23737500; IEA
- ATCES1 (Alkaline phytoceramidase (aPHC)): located in, EXP PMID:25619405; IEA
- ATFP8 (Ras-related small GTP-binding family protein): located in, IDA PMID:19789181; IEA
- AUD1 (NAD(P)-binding Rossmann-fold superfamily protein): located in, IDA PMID:15655675
- CEV1 (Cellulose synthase family protein): located in, EXP PMID:33729990; IEA
- CGR3 (uncharacterized protein): located in, IDA PMID:21422118; EXP PMID:25704846; IEA
- CSLC04 (Cellulose-synthase-like C4): located in, EXP PMID:22665445; EXP PMID:25392066; IEA
- CSLD2 (cellulose-synthase like D2): located in, IDA PMID:18642024; IEA
- ECA3 (endoplasmic reticulum-type calcium-transporting ATPase 3): located in, EXP PMID:18024560; IEA
- EPC1 (Nucleotide-diphospho-sugar transferases superfamily protein): located in, EXP PMID:17426055; EXP PMID:27895225; IEA
- ERMO2 (Sec23/Sec24 protein transport family protein): located in, EXP PMID:19933202; IEA
- FRB1 (O-fucosyltransferase family protein): located in, EXP PMID:22916179; IEA
- FT1 (fucosyltransferase 1): located in, EXP PMID:25392066; IEA
- GALT1 (galactosyltransferase1): is active in, IBA | located in, EXP PMID:17630273; EXP PMID:23400704; IEA
- GAUT13 (galacturonosyltransferase 13): located in, EXP PMID:23709340; IEA
- GAUT14 (galacturonosyltransferase 14): located in, EXP PMID:23709340; IEA
- GG1 (Ggamma-subunit 1): located in, EXP PMID:17158913; EXP PMID:17220359; IEA
- GMII (golgi alpha-mannosidase II): is active in, IBA | located in, EXP PMID:16460512; IEA
- GONST1 (golgi nucleotide sugar transporter 1): is active in, IBA | located in, EXP PMID:11595802; EXP PMID:27381418; IEA
- GONST2 (golgi nucleotide sugar transporter 2): is active in, IBA | located in, EXP PMID:27381418; IEA
- GONST3 (golgi nucleotide sugar transporter 3): is active in, IBA | located in, IDA PMID:30203879; IEA
- GONST4 (golgi nucleotide sugar transporter 4): is active in, IBA | located in, EXP PMID:27381418; IEA
- GT18 (glycosyltransferase 18): located in, EXP PMID:22474179; EXP PMID:25392066; IEA
- GTG1 (GPCR-type G protein 1): located in, EXP PMID:23001037; IEA
- GTG2 (GPCR-type G protein 2): located in, EXP PMID:23001037; IEA
- HIT1 (Membrane trafficking VPS53 family protein): located in, IDA PMID:21398432; IEA
- ICME-LIKE1 (alpha/beta-Hydrolases superfamily protein): is active in, IBA | located in, IDA PMID:20868530; IEA
- ICME-LIKE2 (alpha/beta-Hydrolases superfamily protein): is active in, IBA | located in, IDA PMID:20868530; IEA
- KEA3 (K+ efflux antiporter 3): located in, EXP PMID:24278440; IEA
- KEA4 (K+ efflux antiporter 4): located in, EXP PMID:30255504; EXP PMID:30309966; IEA
- KEA5 (K+ efflux antiporter 5): located in, EXP PMID:30255504; EXP PMID:30309966; IEA
- KEA6 (K+ efflux antiporter 6): located in, EXP PMID:30255504; EXP PMID:30309966; IEA
- MGP2 (MALE GAMETOPHYTE DEFECTIVE 2): located in, EXP PMID:20738727; IEA
- MNS1 (alpha-mannosidase 1): is active in, IBA | located in, EXP PMID:19914916; EXP PMID:20023195; IEA
- MNS2 (alpha-mannosidase 2): is active in, IBA | located in, EXP PMID:19914916; EXP PMID:20023195; IEA
- MSR1 (O-fucosyltransferase family protein): located in, EXP PMID:22966747; IEA
- MSR2 (O-fucosyltransferase family protein): located in, EXP PMID:22966747; IEA
- MUR3 (Exostosin family protein): located in, IDA PMID:15863516; EXP PMID:25392066; IEA
- NST-K1 (nucleotide sugar transporter-KT 1): is active in, IBA | located in, IDA PMID:16831428; EXP PMID:25053812; IEA
- PAH1 (Lipin family protein): located in, IDA PMID:21493745
- PCME (prenylcysteine methylesterase): is active in, IBA | located in, IDA PMID:20868530; IEA
- PGSIP6 (plant glycogenin-like starch initiation protein 6): located in, EXP PMID:22706449; IEA
- PHO1 (phosphate 1): located in, EXP PMID:22449068; EXP PMID:22634761; EXP PMID:26546667; IEA
- PHO2 (phosphate 2): located in, EXP PMID:22634761; EXP PMID:24122829; IEA
- PME1: located in, EXP PMID:19144003; IEA
- POK (Vps52 / Sac2 family): located in, IDA PMID:18583349; IDA PMID:21398432; IEA
- QKY (C2 calcium/lipid-binding plant phosphoribosyltransferase family protein): located in, EXP PMID:29259105; IEA
- QUA3 (S-adenosyl-L-methionine-dependent methyltransferases superfamily protein): located in, IDA PMID:21725030; IEA
- RA-5 (RAS 5): located in, IDA PMID:19789181; IEA
- RAB6A (Ras-related small GTP-binding family protein): located in, IDA PMID:19454595; IEA
- RABH1c (RAB GTPase homolog H1C): located in, IDA PMID:19454595; IEA
- RBL1 (RHOMBOID-like 1): located in, EXP PMID:16223493; IEA
- RBL2 (RHOMBOID-like 2): located in, EXP PMID:16223493; IEA
- RPP1 (Disease resistance protein (TIR-NBS-LRR class) family): located in, IDA PMID:16889647
- RRA1 (Nucleotide-diphospho-sugar transferase family protein): located in, EXP PMID:21680836; IEA
- RRA2 (Nucleotide-diphospho-sugar transferase family protein): located in, EXP PMID:21680836; IEA
- RRA3 (Nucleotide-diphospho-sugar transferase family protein): located in, EXP PMID:21680836; IEA
- RTE1 (protein REVERSION-TO-ETHYLENE SENSITIVITY-like protein (DUF778)): located in, EXP PMID:17644624; EXP PMID:17999643; IEA
- RWA1 (O-acetyltransferase family protein): located in, EXP PMID:21673009; IEA
- RWA2 (O-acetyltransferase family protein): located in, EXP PMID:21673009; IEA
- RWA3 (O-acetyltransferase family protein): located in, EXP PMID:21673009; IEA
- RWA4 (O-acetyltransferase family protein): located in, EXP PMID:21673009; IEA
- SAG29 (senescence-associated gene 29): located in, IDA PMID:25794936; IEA
- SEC22 (Synaptobrevin family protein): is active in, IBA | located in, ISS; IEA
- TIP1 (Ankyrin repeat family protein with DHHC zinc finger domain-containing protein): located in, EXP PMID:22430844; IEA
- TMN1 (transmembrane nine 1): located in, EXP PMID:22570441; IEA
- TPST (tyrosylprotein sulfotransferase): located in, EXP PMID:19666544; IEA
- UTR2 (UDP-galactose transporter 2): is active in, IBA | located in, IDA PMID:15891899; IEA
- UTR3 (UDP-galactose transporter 3): is active in, IBA | located in, IDA PMID:19906043; IEA
- UTr7 (UDP-N-acetylglucosamine (UAA) transporter family): is active in, IBA | located in, EXP PMID:22933714; IEA
- VAMP714 (vesicle-associated membrane protein 714): located in, EXP PMID:15342965; IEA
- VGD1 (Plant invertase/pectin methylesterase inhibitor superfamily): located in, IDA PMID:19144003; IEA
- VPS54 (VPS54): located in, IDA PMID:21398432; IEA
- XEG113 (xyloglucanase 113): located in, EXP PMID:21680836; IEA
- XT1 (xylosyltransferase 1): located in, EXP PMID:21143678; EXP PMID:22665445; IEA
- XT2 (UDP-xylosyltransferase 2): located in, EXP PMID:22665445; EXP PMID:25392066; IEA
- XXT5 (xyloglucan xylosyltransferase 5): located in, IDA PMID:18557833; EXP PMID:22665445; EXP PMID:25392066; IEA
- XYLT (beta-1,2-xylosyltransferase): is active in, IBA | located in, IDA PMID:12175019; EXP PMID:12943552; IEA; ISS PMID:10781814
- YUC4 (Flavin-binding monooxygenase family protein): located in, IDA PMID:22233288
- ZF14 (MATE efflux family protein): located in, EXP PMID:22150160; IEA

Genes annotated directly: located in, IEA (247):
AT5G05010, AT3G49420, VSR7, ARAD1, ALIS5, AT1G67410, RBL3, CSLD3, AT2G21520, AT1G54320, AT5G11610, ARAD2, TBL15, AT1G19650, AT2G39805, RABH1a, TBL33, AT1G60970, ESK1, SFH12, AT2G36300, VSR2, AT2G18180, AT5G01430, GALS1,
AT5G03795, CSLA07, AT1G57620, AT5G16890, AT1G71300, AT1G30630, AT4G14600, GAUT6, AT1G29470, ATCSLA15, AT1G31850, RABE1e, CSLG2, CSLB03, RABH1e, AT4G38310, AT2G14255, RAB8C, AT3G42180, RABH1d, ALIS1, AT1G77260, CSLD5, TBL34, TBL16,
AT2G16380, GAUT3, AT4G26710, RAB1A, AT3G57630, AT1G26850, QUA1, AT1G05785, GATL3, AT5G57500, AT2G41640, GXM3, CSLA11, CSLA03, AT1G31780, AT2G44500, GXMT1, AT5G59840, AT4G38040, GNL1, XXT3, GAUT12, VSR1, AT2G03360, ATCSLB05,
AT1G75370, AT2G34840, AT2G21390, AT5G04060, GAUT9, CSLB06, AT4G00750, RBL5, TBL3, AT1G34270, AT5G20260, GXM2, ARG1, GATL5, ADL6, CSLD4, GAUT7, AT2G15440, IRX15-L, GATL7, AT2G34300, PGSIP5, F8H, CSLG3, GAUT10,
EDA5, BS14A, RGXT2, RMR1, AT4G39170, CSLG1, MEMB11, TBL32, P4H2, AT4G14360, AT3G18170, AT4G18030, AT5G65000, AT1G55690, CSLB04, VSR3, COW1, AT1G74680, RHD3, AT1G32090, AT4G08520, APY1, PS2, delta-ADR, AT1G71690,
ERD2B, AT4G32530, AT5G11130, CGL1, RGXT3, GAUT15, AT4G37690, RPA, GAUT11, AT2G03370, AT3G57380, AT5G47510, AT3G18180, KOM, PHT4;6, RABE1c, AT1G04910, NHX1, RBL7, MTP11, AT1G04430, AT3G07620, RAB1C, AT1G79985, AT4G19975,
AT4G32790, AT3G09800, BZIP17, RAB8, AT1G15370, CSLE1, AT3G59390, AT1G52360, AT1G29790, VSR5, CSLD6, PS1, AT5G19670, PGSIP2, AT1G30890, ATCSLA09, AGD9, AT2G39750, GAUT4, P4H5, AT5G14430, AT1G79990, VSR4, LGT8, XXT4,
AT4G31490, GATL2, APY2, AT4G33590, CSLB02, TBL27, MGP4, AT3G05280, CSLA14, AT3G09320, CSLA10, S1P, AT1G29060, CSLA02, XGD1, TSD2, AT4G31480, SEC14, AT1G19430, GATL10, LGT9, AT1G62020, CASP, AT2G40280, VSR6,
LGT5, BZIP28, VP2, AT5G25310, AT2G22900, CSLD1, AT1G21480, AT5G25820, AT5G37000, GATL6, AGD8, AT2G25610, FRA8, CSLB01, ATBET12, CSLA01, RBL6, TSPO, PGSIP4, PGSIP1, SFH3, AT5G64030, SYTB, AT4G24910, AT3G45400,
TBL14, GATL4, AT4G19970, IRX15, AT3G15980, AT5G27490, AT4G16745, AT5G06050, AT5G20165, GC6, RGXT1, AT3G24840, AT3G23300, VHP2;2, MEMB12, AT4G33600, GAUT1, AT3G52760, AT5G56160, RBL4, PGSIP3, AT3G22290

Genes annotated directly: is active in, IBA | located in, IEA (29):
AT5G41760, AT5G52270, AT1G05170, GOS11, AT1G16560, DD46, IRX9, GOS12, AT1G33430, AT4G35335, AT2G32430, GC1, GONST5, IRX14-L, IRX14, AT1G11730, AT3G14960, AT2G05320, AT5G62130, UTR6, AT4G34450, AT1G77810, AT2G26100, AT4G26940, AT2G43240,
IRX9-L, GC2, AT3G59500, AT1G53290

Genes annotated directly: is active in, IBA (44):
- APE2 (Glucose-6-phosphate/phosphate translocator-like protein)
- AT1G06470 (Nucleotide/sugar transporter family protein)
- AT1G09330 (golgi apparatus membrane protein-like protein ECHIDNA protein)
- AT1G12500 (Nucleotide-sugar transporter family protein)
- AT1G12600 (UDP-N-acetylglucosamine (UAA) transporter family)
- AT1G43580 (Sphingomyelin synthetase family protein)
- AT1G48230 (nodulin MtN21 /EamA-like transporter family protein)
- AT1G50120 (immunoglobulin)
- AT1G53660 (nodulin MtN21 /EamA-like transporter family protein)
- AT1G77610 (EamA-like transporter family protein)
- AT2G14695 (UDP-N-acetylglucosamine/UDP-glucose/GDP-mannose transporter)
- AT2G15240 (UNC-50 family protein)
- AT2G18240 (Rer1 family protein)
- AT2G25520 (Drug/metabolite transporter superfamily protein)
- AT3G10290 (Nucleotide-sugar transporter family protein)
- AT3G11320 (Nucleotide-sugar transporter family protein)
- AT3G14410 (Nucleotide/sugar transporter family protein)
- AT3G17430 (Nucleotide-sugar transporter family protein)
- AT4G03950 (Nucleotide/sugar transporter family protein)
- AT4G32390 (Nucleotide-sugar transporter family protein)
- AT5G05820 (Nucleotide-sugar transporter family protein)
- AT5G11230 (Nucleotide-sugar transporter family protein)
- AT5G16800 (Acyl-CoA N-acyltransferases (NAT) superfamily protein)
- AT5G17630 (Nucleotide/sugar transporter family protein)
- AT5G25400 (Nucleotide-sugar transporter family protein)
- AT5G55950 (Nucleotide/sugar transporter family protein)
- AT5G57100 (Nucleotide/sugar transporter family protein)
- AT5G59740 (UDP-N-acetylglucosamine (UAA) transporter family)
- AtIPCS1 (Inositol phosphorylceramide synthase 1)
- AtIPCS2 (Inositol phosphorylceramide synthase 2)
- AtIPCS3 (Inositol phosphorylceramide synthase 3)
- ATRER1A (Rer1 family protein)
- ATRER1C1 (Rer1 family protein)
- ATSLY1 (Sec1/munc18-like (SM) proteins superfamily)
- CUE1 (Glucose-6-phosphate/phosphate translocator-like protein)
- GPT1 (glucose 6-phosphate/phosphate translocator 1)
- GPT2 (glucose-6-phosphate/phosphate translocator 2)
- MCC1 (MEIOTIC CONTROL OF CROSSOVERS1)
- PPT2 (phosphoenolpyruvate (pep)/phosphate translocator 2)
- RER1B (endoplasmatic reticulum retrieval protein 1B)
- SYP31 (syntaxin of plants 31)
- SYP32 (syntaxin of plants 32)
- UTR5 (UDP-galactose transporter 5)
- VPS45 (vacuolar protein sorting 45)

Genes annotated directly: located in, ISS; IEA (43):
- AT4G13990 (Exostosin family protein)
- GALS3 (glycosyltransferase family protein (DUF23))
- AT5G41250 (Exostosin family protein)
- GALS2 (glycosyltransferase family protein (DUF23))
- AT2G31990 (Exostosin family protein)
- CSLC12 (Cellulose-synthase-like C12)
- AT2G32750 (Exostosin family protein)
- AT5G25100 (Endomembrane protein 70 protein family)
- ATCSLC08 (Glycosyl transferase family 2 protein)
- AT5G03345 (membrane magnesium transporter-like protein)
- AT1G68470 (Exostosin family protein)
- AT4G01395 (conserved oligomeric Golgi complex subunit 4)
- AT2G01970 (Endomembrane protein 70 protein family)
- AT1G08350 (Endomembrane protein 70 protein family)
- EMP1 (Endomembrane protein 70 protein family)
- AT4G22580 (Exostosin family protein)
- AT5G15050 (Core-2/I-branching beta-1,6-N-acetylglucosaminyltransferase family protein)
- AT2G03280 (O-fucosyltransferase family protein)
- AT4G12650 (Endomembrane protein 70 protein family)
- RHS8 (root hair specific 8)
- TMN6 (Endomembrane protein 70 protein family)
- GUT1 (Exostosin family protein)
- AT1G67330 (glucuronoxylan 4-O-methyltransferase-like protein (DUF579))
- AT2G24170 (Endomembrane protein 70 protein family)
- AT5G37310 (Endomembrane protein 70 protein family)
- EYE (conserved oligomeric Golgi complex component-related / COG complex component-like protein)
- AT5G16300 (Vps51/Vps67 family (components of vesicular transport) protein)
- AT4G32640 (Sec23/Sec24 protein transport family protein)
- AT2G37585 (Core-2/I-branching beta-1,6-N-acetylglucosaminyltransferase family protein)
- CSLC5 (Cellulose-synthase-like C5)
- TMN7 (transmembrane nine 7)
- CSLC6 (Cellulose-synthase-like C6)
- AT1G67930 (Golgi transport complex protein-like protein)
- AT2G29040 (Exostosin family protein)
- AT3G02250 (O-fucosyltransferase family protein)
- AT3G57880 (Calcium-dependent lipid-binding (CaLB domain) plant phosphoribosyltransferase family protein)
- CEF (uncharacterized protein)
- AT5G35160 (Endomembrane protein 70 protein family)
- AT4G24840 (oligomeric golgi complex subunit-like protein)
- GT13 (galactosyltransferase 13)
- GUT2 (Exostosin family protein)
- AT1G14670 (Endomembrane protein 70 protein family)
- AT1G14020 (O-fucosyltransferase family protein)

Shown not to apply (1):
- UTR1 (UDP-galactose transporter 1): located in, IDA PMID:16467298
